GO term: dimethyl sulfoxide reductase activity
Species: Escherichia coli K-12
Database: Gene Ontology annotations
Description: Catalysis of the reaction: dimethyl sulfide + a menaquinone + H2O = dimethyl sulfoxide + a menaquinol.
Identifier: GO:0009389
Synonyms: dimethyl sulphoxide reductase activity; respiratory dimethylsulfoxide reductase
Parent terms: is a oxidoreductase activity, acting on a sulfur group of donors, quinone or similar compound as acceptor
Aspect: molecular function
Evidence codes: EXP inferred from experiment; IBA biological aspect of ancestor; IDA direct assay; IEA electronic annotation; NAS non-traceable author statement

Genes annotated directly (7):
- ynfH (putative menaquinol dehydrogenase): enables, IBA
- dmsA (dimethyl sulfoxide reductase subunit A): enables, EXP PMID:1917829; IEA
- dmsB (dimethyl sulfoxide reductase subunit B): enables, IDA PMID:3280546; IBA
- ynfF (putative selenate reductase YnfF): enables, IEA
- dmsC (dimethyl sulfoxide reductase subunit C): enables, IDA PMID:3280546; IBA
- ynfE (putative selenate reductase YnfE): enables, IEA
- ynfG (putative oxidoreductase YnfG): enables, IBA

Complexes and other annotated entities (2):
- Putative dimethyl sulfoxide reductase: enables, NAS PMID:14522592
- DmaABC DMSO reductase complex: enables, IDA PMID:1917829
